Compound: phenol
Species: Homo sapiens
Database: DrugCentral

Targets (7):
- CA1 (carbonic anhydrase 1): pKi 5; enzyme
- CA12 (carbonic anhydrase 12): pKi 5.04; enzyme
- CA14 (carbonic anhydrase 14): pKi 4.94; enzyme
- CA2 (carbonic anhydrase 2): pKi 5.26; enzyme
- CA3 (carbonic anhydrase 3): pKi 5.57; enzyme
- CA4 (carbonic anhydrase 4): pKi 5.02; enzyme
- CA9 (carbonic anhydrase 9): pKi 5.06; enzyme
